Organism: Homo sapiens
Source: Enrichr library Rummagene transcription factors
Set type: gene sets mined from supplementary tables of open-access papers
Resource: https://rummagene.com/

Genes (25):
AMBN AMTN CABS1 CSN1S1 CSN2 CSN3 ENAM JCHAIN ODAM PRR27 RUFY3 SMR3A SMR3B SULT1B1 SULT1E1 UGT2A1 UGT2A2 UGT2B10 UGT2B11 UGT2B15 UGT2B17 UGT2B28 UGT2B4 UGT2B7 UTP3

Gene list: PMC10115638-41591 2023 2255 MOESM4 ESM.xlsx-HGG MYCN deletions-Unnamed 4 MYCN
Study: PMC10115638
